Neurologic Dysfunction
Homo sapiens, DisGeNET, all sources

UMLS: C0751377
Class: Finding

Score 0.3 or more (5):
ATP7A, GDNF, PITX3, ALDH5A1, CNDP1

Score 0.1 to 0.3 (1):
- TP73 (tumor protein p73)
